Organism: Homo sapiens
Source: Harmonizome dataset DisGeNET Gene-Phenotype Associations
Set type: phenotype
Association: gene-phenotype associations curated from genetic association studies
Measurement: genetic association by data aggregation from genome-wide association and other genetic association studies

Genes (31):
- PRF1 (perforin 1)
- HMGB1 (high mobility group box 1)
- VEGFA (vascular endothelial growth factor A)
- SIRT1 (sirtuin 1)
- CTNNB1 (catenin beta 1)
- ICAM1 (intercellular adhesion molecule 1)
- DOT1L (DOT1 like histone lysine methyltransferase)
- MANF (mesencephalic astrocyte derived neurotrophic factor)
- RBP4 (retinol binding protein 4)
- ADCYAP1 (adenylate cyclase activating polypeptide 1)
- LOC101060233
- GTPBP2 (GTP binding protein 2)
- HIF1A (hypoxia inducible factor 1 subunit alpha)
- SPHK2 (sphingosine kinase 2)
- TNF (tumor necrosis factor)
- SETD2 (SET domain containing 2, histone lysine methyltransferase)
- HCAR2 (hydroxycarboxylic acid receptor 2)
- CYP46A1 (cytochrome P450 family 46 subfamily A member 1)
- ARG2 (arginase 2)
- P2RX7 (purinergic receptor P2X 7)
- DCN (decorin)
- AQP4 (aquaporin 4)
- EDN1 (endothelin 1)
- VIP (vasoactive intestinal peptide)
- NAMPT (nicotinamide phosphoribosyltransferase)
- OPN1MW2 (opsin 1, medium wave sensitive 2)
- ASCL1 (achaete-scute family bHLH transcription factor 1)
- SOX2 (SRY-box transcription factor 2)
- OPN1MW (opsin 1, medium wave sensitive)
- MMP10 (matrix metallopeptidase 10)
- TXN (thioredoxin)

Set: Retinal Damage
Link: https://www.disgenet.org/browser/0/1/0/C0235272
